Organism: Saccharomyces cerevisiae
Source: YeastEnrichr library GO Cellular Component 2018
Set type: genes annotated to a Gene Ontology cellular component

Genes (99):
GEX2, YET2, HXT6, PMC1, ZRT1, GEF1, HXT7, HXT5, HXT16, HXT15, COQ2, QDR2, FET4, SGE1, YET1, SUL1, TPO2, HXT2, MTL1, ITR1, STE3, MPH2, SUL2, CIN10, SLN1,
HXT13, STE2, PHO84, VID22, HXT9, VBA3, FLR1, HXT8, MPH3, GAP1, ARN2, YET3, LAS21, TNA1, BOR1, HXT17, VBA4, ARN1, OPT1, MID2, FUS1, AXL2, MSB2, PHO89, GAL2,
AGP2, VSB1, OPY2, HXT14, TPO1, AQR1, MAL11, YGL114W, QDR3, VBA5, YHL008C, HXT11, MAL31, ENB1, TOK1, DTR1, ITR2, TPO3, CTR3, VBA1, HXT1, PRM6, SIT1, YDL199C, QDR1,
HXT10, PNS1, STL1, HXT4, MUP1, UBX2, CWH43, PCA1, TPO4, AZR1, HOL1, RGT2, YPR003C, KCH1, FEX1, SNF3, OPT2, GEX1, YVC1, YFL040W, FEX2, YHK8, HXT3, VBA2

Gene set: integral component of plasma membrane (GO:0005887)
